microRNA set: regulation of neuronal action potential
Species: Homo sapiens
Database: miEAA, miRPathDB GO Biological process mature

microRNAs (1):
hsa-miR-21-5p
